# UGGCUGU

Organism: Gallus gallus
Source: miEAA, miRBase Seed family mature

microRNAs (2):
- gga-miR-12264-3p
- gga-miR-12265-5p
